# positive regulation of glucosylceramide catabolic process

Organism: Macaca mulatta
Source: Gene Ontology annotations
Aspect: biological process
Evidence codes: IEA electronic annotation

Any process that activates or increases the frequency, rate or extent of glucosylceramide catabolic process.

Genes annotated directly (1):
- PRKCD (protein kinase C delta): involved in, IEA

Identifier: GO:2000753
Synonyms: positive regulation of glucosylceramide breakdown; positive regulation of glucosylceramide catabolism; positive regulation of glucosylceramide degradation
Parent terms: is a positive regulation of lipid catabolic process; is a regulation of glucosylceramide catabolic process
Regulates: positively regulates glucosylceramide catabolic process
